# alcohol drinking

Organism: Homo sapiens
Source: Harmonizome dataset GAD Gene-Disease Associations
Set type: disease
Association: gene-disease associations curated from genetic association studies
Measurement: genetic association by data aggregation from genome-wide association and other genetic association studies

Behaviors associated with the ingesting of alcoholic beverages, including social drinking. (Experimental Factor Ontology, EFO_0004329)

Genes (22):
- ADD1 (adducin 1)
- MYLK (myosin light chain kinase)
- PARP2 (poly(ADP-ribose) polymerase 2)
- SIK3 (SIK family kinase 3)
- FLT1 (fms related receptor tyrosine kinase 1)
- SGCD (sarcoglycan delta)
- CCNB1IP1 (cyclin B1 interacting protein 1)
- MGAM (maltase-glucoamylase)
- JPH1 (junctophilin 1)
- CARD8 (caspase recruitment domain family member 8)
- CCDC91 (coiled-coil domain containing 91)
- HECTD4 (HECT domain E3 ubiquitin protein ligase 4)
- GDA (guanine deaminase)
- LPP (LIM domain containing preferred translocation partner in lipoma)
- MOB3B (MOB kinase activator 3B)
- CCDC63 (coiled-coil domain containing 63)
- TSHZ2 (teashirt zinc finger homeobox 2)
- OAS3 (2'-5'-oligoadenylate synthetase 3)
- MASTL (microtubule associated serine/threonine kinase like)
- ZC3H7A (zinc finger CCCH-type containing 7A)
- CCDC14 (coiled-coil domain containing 14)
- NFAT5 (nuclear factor of activated T cells 5)
